pancreatic A cell development
Sus scrofa, Gene Ontology annotations

The process whose specific outcome is the progression of a pancreatic A cell over time, from its formation to the mature structure. A pancreatic A cell is a cell in the pancreas that secretes glucagon.

Identifier: GO:0003322
Synonyms: pancreatic alpha cell development
Parent terms: is a epithelial cell development; part of pancreatic A cell differentiation
Aspect: biological process
Evidence codes: IEA electronic annotation

Genes annotated directly (1):
- PAX6 (paired box 6): involved in, IEA
